Organism: Homo sapiens
Source: miEAA, miRPathDB GO Biological process mature

microRNAs (1):
hsa-miR-193b-3p

microRNA set: negative regulation of intracellular estrogen receptor signaling pathway
